# lipoate biosynthetic process

Organism: Bos taurus
Source: Gene Ontology annotations
Aspect: biological process
Evidence codes: IBA biological aspect of ancestor; IEA electronic annotation

The chemical reactions and pathways resulting in the formation of lipoate, 1,2-dithiolane-3-pentanoate, the anion derived from lipoic acid.

Genes annotated directly (1):
- LIAS (lipoic acid synthetase): involved in, IEA; IBA

Identifier: GO:0009107
Synonyms: lipoate anabolism; lipoate biosynthesis; lipoate formation; lipoate synthesis; lipoic acid anabolism; lipoic acid biosynthesis
Parent terms: is a fatty acid biosynthetic process; is a lipoate metabolic process; is a sulfur compound biosynthetic process
